Differentiation Pathway
Homo sapiens, miEAA, miRPathDB WikiPathways mature

microRNAs (23):
- hsa-miR-422a
- hsa-miR-296-5p
- hsa-miR-1277-3p
- hsa-miR-7109-3p
- hsa-miR-495-3p
- hsa-miR-4313
- hsa-miR-299-3p
- hsa-miR-146a-5p
- hsa-miR-34a-5p
- hsa-miR-576-5p
- hsa-miR-200c-3p
- hsa-miR-3619-3p
- hsa-let-7i-5p
- hsa-miR-144-3p
- hsa-miR-152-3p
- hsa-miR-29a-3p
- hsa-miR-29b-1-5p
- hsa-miR-132-3p
- hsa-miR-451a
- hsa-miR-184
- hsa-miR-29b-3p
- hsa-miR-199a-3p
- hsa-miR-200b-3p
